GO term: SUMO ligase activity
Species: Canis lupus familiaris
Database: Gene Ontology annotations
Description: Catalysis of the transfer of SUMO to a substrate protein via the reaction X-SUMO + S = X + S-SUMO, where X is either an E2 or E3 enzyme, the X-SUMO linkage is a thioester bond, and the S-SUMO linkage is an isopeptide bond between the C-terminal amino acid of SUMO and the epsilon-amino group of lysine residues in the substrate.
Identifier: GO:0061665
Parent terms: is a SUMO transferase activity; is a ubiquitin-like protein ligase activity
Aspect: molecular function
Evidence codes: IBA biological aspect of ancestor; IEA electronic annotation

Genes annotated directly (4):
- PIAS2 (protein inhibitor of activated STAT 2): enables, IBA; IEA
- ZMIZ1 (zinc finger MIZ-type containing 1): enables, IBA; IEA
- CBX4 (chromobox 4): enables, IBA; IEA
- MUL1 (mitochondrial E3 ubiquitin protein ligase 1): enables, IBA

Genes annotated directly: enables, IEA (9):
- A0A8I3NL08
- NSMCE2 (NSE2 (MMS21) homolog, SMC5-SMC6 complex SUMO ligase)
- PIAS1 (protein inhibitor of activated STAT 1)
- PIAS3 (protein inhibitor of activated STAT 3)
- PIAS4 (protein inhibitor of activated STAT 4)
- TRIM28 (tripartite motif containing 28)
- ZBED1 (zinc finger BED-type containing 1)
- ZMIZ2 (zinc finger MIZ-type containing 2)
- ZNF451 (zinc finger protein 451)
